Gene list: mRNA_YY1_22210892
Species: Homo sapiens
Database: Harmonizome dataset ESCAPE Omics Signatures of Genes and Proteins for Stem Cells
Study: PMID:22210892
Set type: PubMedID
Association: gene-PubMedID associations by PubMedID of publication reporting gene signature
Measurement: association by data aggregation

Positive association (144):
LMF1, CELSR1, MIR300, ELFN1, PREPL, ZNF717, AOAH, DCSTAMP, ACTR5, LYPLAL1, CRADD, WDR64, GPX8, GPRC5D, OPTN, CRYL1, RIPPLY1, GDAP1L1, DENND11, ABCC2, NBEA, MED16, PLA1A, CRISP1, PPM1E,
VEPH1, NDUFB11, GTSF1, YY1, SAR1B, PI4KA, RBKS, PKD2, QTRT1, PRSS50, POLB, PHYH, COQ4, HSD3B1, NDUFAF3, PCLO, CLCA1, STRA6, CAPS2, DNAJC22, MORN4, CEP128, ZNF280C, NUDT17, DEAF1,
PCSK1, SPATA24, MTMR1, SNRPN, XPA, FANCL, GRHPR, SMDT1, GPR155, ECHS1, KNSTRN, KLK3, COA8, CHID1, PRUNE2, PLAAT3, PRKAA1, DERA, KMT2E, SRI, ABCB1, PCCB, ARNT2, BTBD1, POLE2,
RPP38, C7orf25, PRKCA, GDE1, ATRAID, MT-ATP6, CSTF3, NCOA2, NOVA1, C1orf198, USP31, COL10A1, FABP1, SPTSSB, USP25, ATXN7L1, TEKT2, INA, FIGN, PCIF1, PLA2G1B, MRNIP, TRAPPC2, GALC, SETBP1,
CLCA4, METTL3, WLS, CMBL, DECR1, RIMS2, SPIN4, FAM161A, TCP11L1, SPMIP7, SGSM2, TMEM128, ZIC3, HMGB3, BPHL, AKAP9, SUPT3H, BICD1, STRIP1, PRSS1, RPP21, ACSS2, ADAT2, ZDHHC2, CLDN17,
PIGU, APOD, VWA3B, TMEM220, AMFR, PLA2G2E, FCER2, CCL19, COMMD10, SOBP, ACER2, NDUFA5, CC2D2A, NFU1, ZNF274, ALG1, PHKB, SPOCK2, CALHM5

Negative association (100):
ABRACL, AKT3, ALDH3B2, ARFGEF2, ARRDC1, ATXN7L2, BTG3, CCN1, CDCA7L, CENPO, CEP43, CLIC1, CLIP3, CPSF2, CRABP1, CRABP2, DERL3, DHCR7, DNAAF3, DNAH8, DNAJC8, DSP, ECHDC2, EFNA5, ELAVL3,
ENDOG, EXOSC2, FAT2, FBXO38, FSD1, GABRP, GATM, GET3, GGACT, GPHA2, GRAMD1A, GSTO1, IDH1, LARP4, LRRC41, LXN, LYSET, MEF2D, MEX3B, MRPL36, MRPS27, MTX1, MYO18B, NAA20, NAA80,
NES, NSMCE4A, PFDN1, PNLDC1, PROCR, PRRT2, RBM33, RHD, RNF26, RNU12, RNU2-1, RNY3, SAPCD1, SERPINE1, SFN, SLFN12, SMAD3, SNHG1, SNORA21, SNORA2C, SNORA31, SNORA62, SNORA73A, SNORA73B, SNORA7A,
SNORD32A, SNORD35B, SNX13, SYNGAP1, TAF5, TCEAL9, THAP1, TIMM21, TLE6, TMEM102, TOMM40L, TOP2A, TOR4A, TPBG, TRMT1, TUBB3, UGCG, USP3, UTP20, VPS11, VPS50, WNT7B, YBX2, ZC3HC1, ZDHHC8
